# rno-miR-466b-4-3p

Organism: Rattus norvegicus
Source: miRDB v6.0
Method: targets predicted by MirTarget, scored from 50 to 100; a score above 80 is most likely real

Predicted targets, score 80 to 90 (143):
- Marchf6 (membrane associated ring-CH-type finger 6)
- Spice1 (spindle and centriole associated protein 1)
- Cntd1 (cyclin N-terminal domain containing 1)
- Spock3 (SPARC/osteonectin, cwcv and kazal like domains proteoglycan 3)
- Slc38a2 (solute carrier family 38, member 2)
- Mbnl2 (muscleblind-like splicing regulator 2)
- Relch (RAB11 binding and LisH domain, coiled-coil and HEAT repeat containing)
- Cd99l2 (CD99 molecule-like 2)
- Commd10 (COMM domain containing 10)
- Cdk13 (cyclin-dependent kinase 13)
- Rbfox1 (RNA binding fox-1 homolog 1)
- Rab7a (RAB7A, member RAS oncogene family)
- Tcf7l2 (transcription factor 7 like 2)
- Rnf111 (ring finger protein 111)
- Map6d1 (MAP6 domain containing 1)
- Akap9 (A-kinase anchoring protein 9)
- Psma3 (proteasome 20S subunit alpha 3)
- Trim42 (tripartite motif-containing 42)
- Oxsm (3-oxoacyl-ACP synthase, mitochondrial)
- Itprid2 (ITPR interacting domain containing 2)
- Lamtor3 (late endosomal/lysosomal adaptor, MAPK and MTOR activator 3)
- Cttnbp2 (cortactin binding protein 2)
- Psme2 (proteasome activator subunit 2)
- Zc2hc1a (zinc finger, C2HC-type containing 1A)
- Pcsk5 (proprotein convertase subtilisin/kexin type 5)
- Sms (spermine synthase)
- Rsbn1 (round spermatid basic protein 1)
- Scamp5 (secretory carrier membrane protein 5)
- Tshz3 (teashirt zinc finger homeobox 3)
- Bcl6 (BCL6, transcription repressor)
- Cnbp (CCHC-type zinc finger, nucleic acid binding protein)
- Araf (A-Raf proto-oncogene, serine/threonine kinase)
- Anapc10 (anaphase promoting complex subunit 10)
- Slc6a19 (solute carrier family 6 member 19)
- Plpp1 (phospholipid phosphatase 1)
- Ercc8 (ERCC excision repair 8, CSA ubiquitin ligase complex subunit)
- Ifrd1 (interferon-related developmental regulator 1)
- Myrf (myelin regulatory factor)
- Zfand2a (zinc finger AN1-type containing 2A)
- Snap29 (synaptosome associated protein 29)
- Zbtb11 (zinc finger and BTB domain containing 11)
- Fzd8 (frizzled class receptor 8)
- Apoo (apolipoprotein O)
- Ranbp2 (RAN binding protein 2)
- Ube2b (ubiquitin-conjugating enzyme E2B)
- Urb2 (URB2 ribosome biogenesis homolog)
- Ccar1 (cell division cycle and apoptosis regulator 1)
- Ankhd1 (ankyrin repeat and KH domain containing 1)
- Usp32 (ubiquitin specific peptidase 32)
- Pex3 (peroxisomal biogenesis factor 3)
- Vom2r18 (vomeronasal 2 receptor, 18)
- Kif13a (kinesin family member 13A)
- Cep295 (centrosomal protein 295)
- Kif2a (kinesin family member 2A)
- Zmym6 (zinc finger MYM-type containing 6)
- Aak1 (AP2 associated kinase 1)
- Satb2 (SATB homeobox 2)
- Camsap2 (calmodulin regulated spectrin-associated protein family, member 2)
- Calu (calumenin)
- Cdh9 (cadherin 9)
- C9h2orf69 (similar to human chromosome 2 open reading frame 69)
- Cfl2 (cofilin 2)
- Lrrc42 (leucine rich repeat containing 42)
- Cenpi (centromere protein I)
- Schip1 (schwannomin interacting protein 1)
- Chd1 (chromodomain helicase DNA binding protein 1)
- Ssb (small RNA binding exonuclease protection factor La)
- Spag9 (sperm associated antigen 9)
- Itpr1 (inositol 1,4,5-trisphosphate receptor, type 1)
- Cfap20 (cilia and flagella associated protein 20)
- Dusp10 (dual specificity phosphatase 10)
- Nr1i2 (nuclear receptor subfamily 1, group I, member 2)
- Ubqln2 (ubiquilin 2)
- Mospd1 (motile sperm domain containing 1)
- Mfsd2a (MFSD2 lysolipid transporter A, lysophospholipid)
- Fgl2 (fibrinogen-like 2)
- Gabbr2 (gamma-aminobutyric acid type B receptor subunit 2)
- Dag1 (dystroglycan 1)
- Dnali1 (dynein, axonemal, light intermediate chain 1)
- Ankrd12 (ankyrin repeat domain 12)
- Arl8a (ARF like GTPase 8A)
- Gucy1b1 (guanylate cyclase 1 soluble subunit beta 1)
- Akap13 (A-kinase anchoring protein 13)
- Rai1 (retinoic acid induced 1)
- Nfyb (nuclear transcription factor Y subunit beta)
- Zfp763 (zinc finger protein 763)
- Tob1 (transducer of ErbB-2.1)
- Olr59 (olfactory receptor 59)
- Mrc1 (mannose receptor, C type 1)
- Txndc9 (thioredoxin domain containing 9)
- Pmp22 (peripheral myelin protein 22)
- Gcc2 (GRIP and coiled-coil domain containing 2)
- Rev3l (REV3 like, DNA directed polymerase zeta catalytic subunit)
- Rock2 (Rho-associated coiled-coil containing protein kinase 2)
- Dock9 (dedicator of cytokinesis 9)
- Myadm (myeloid-associated differentiation marker)
- Mill1 (MHC I like leukocyte 1)
- Dock11 (dedicator of cytokinesis 11)
- Pea15 (proliferation and apoptosis adaptor protein 15)
- Ppp4r2 (protein phosphatase 4, regulatory subunit 2)
- Slc17a6 (solute carrier family 17 member 6)
- Clcn2 (chloride voltage-gated channel 2)
- Kifc1 (kinesin family member C1)
- Bccip (BRCA2 and CDKN1A interacting protein)
- Mthfd1 (methylenetetrahydrofolate dehydrogenase, cyclohydrolase and formyltetrahydrofolate synthetase 1)
- Fbxl5 (F-box and leucine-rich repeat protein 5)
- Cul3 (cullin 3)
- Il20 (interleukin 20)
- Wrap73 (WD repeat containing, antisense to TP73)
- Rnf145 (ring finger protein 145)
- Kmt2e (lysine methyltransferase 2E)
- Tfb1m (transcription factor B1, mitochondrial)
- Tab2 (TGF-beta activated kinase 1/MAP3K7 binding protein 2)
- Bmpr1a (bone morphogenetic protein receptor type 1A)
- Tada2b (transcriptional adaptor 2B)
- Yaf2 (YY1 associated factor 2)
- Pip4p2 (phosphatidylinositol-4,5-bisphosphate 4-phosphatase 2)
- Mims1 (mitochondrial inner membrane scaffold 1)
- B3galt2 (Beta-1,3-galactosyltransferase 2)
- Cacna1b (calcium voltage-gated channel subunit alpha1 B)
- Rad21 (RAD21 cohesin complex component)
- Stxbp3 (syntaxin binding protein 3)
- Rbbp5 (RB binding protein 5, histone lysine methyltransferase complex subunit)
- Vps13d (vacuolar protein sorting 13 homolog D)
- Cfap52 (cilia and flagella associated protein 52)
- Olfml2b (olfactomedin-like 2B)
- Stard8 (StAR-related lipid transfer domain containing 8)
- Clcn3 (Cl-/H+ antiporter 3)
- Htr2c (5-hydroxytryptamine receptor 2C)
- Hopx (HOP homeobox)
- Cops2 (COP9 signalosome subunit 2)
- Slc12a6 (solute carrier family 12, member 6)
- Cks2 (CDC28 protein kinase regulatory subunit 2)
- Tagap (T-cell activation RhoGTPase activating protein)
- Gclc (glutamate-cysteine ligase, catalytic subunit)
- Adarb1 (adenosine deaminase, RNA-specific, B1)
- Trim34 (tripartite motif-containing 34)
- Cert1 (ceramide transporter 1)
- Mex3c (mex-3 RNA binding family member C)
- Adamts1 (ADAM metallopeptidase with thrombospondin type 1 motif, 1)
- Capza2 (capping actin protein of muscle Z-line subunit alpha 2)
- Pcmtd1 (protein-L-isoaspartate (D-aspartate) O-methyltransferase domain containing 1)
- Mapk1ip1l (mitogen-activated protein kinase 1 interacting protein 1-like)

Predicted targets, score 90 to 100 (122):
Agtr1b, Alg6, Anks1b, Arap2, Arhgef18, Asah1, Bmp5, Bmper, Btg1, Carmil1, Casp8ap2, Cav2, Ccdc59, Ccl11, Cebpg, Crbn, Crebrf, Crispld1, Ctbs, Dcun1d4, Ddx21, Dmrta2, Dync1li2, Eif1ad, Eif3e,
Eif4enif1, Emc7, Epb41l1, Extl2, F8, Fbxo33, Fchsd2, Fgfr2, Fhip1b, Fosb, Gabra2, Gk, Gnpnat1, Golph3, Gpcpd1, Grsf1, Gtf2b, Hivep1, Hmgxb4, Homer1, Hoxd1, Hycc2, Idi1, Il7, Ino80,
Itgb1, Lhx8, Lix1l, Lrp12, Mccc1, Mef2d, Mex3b, Mon2, Morc3, Msx2, Mthfs, Naa20, Nefl, Nek1, Neto1, Nr3c2, Nxt2, Osbpl8, Pdik1l, Phrf1, Pi15, Pik3c2a, Pik3c3, Pitx2, Plpp3,
Pms1, Prkcd, Prr11, Pum2, Rap1gap2, Rb1cc1, Rbm47, Rcn2, RGD1311745, Ripk1, Saxo2, Scamp2, Scn2a, Sdcbp, Senp7, Sfpq, Six6, Slc18a2, Slc37a1, Slc44a1, Slc8a1, Spry1, Syde2, Tbc1d22b, Tbx22,
Tfg, Tfrc, Tle4, Tlr3, Tmem68, Tox, Trhde, Tubgcp5, Usp25, Usp42, Utp18, Vamp1, Vps35, Wdfy3, Wdr43, Zbtb2, Zbtb25, Zdhhc21, Zfp521, Zfp592, Zfp608, Zfp707l1

Transcript models since retired from RefSeq, score 80 or more (1):
- NM_001107035
